Organism: Homo sapiens
Source: DisGeNET, all sources
Class: Disease or Syndrome

Score 0.3 or more (14):
CASP3, CAT, CHRM2, GRM5, HGF, INSR, LEPR, MME, MMP2, MMP9, NTF3, SGK1, TGFB1, TLR4

Disease: Diabetic Mononeuropathy
UMLS: C0271678
